Compound: cyclothiazide
Species: Homo sapiens
Database: DSigDB
Evidence: ChEMBL activity

Targets (1):
- RECQL (RecQ like helicase): Potency 11220.2 nM
